Structure: ABprpppa
Species: Caenorhabditis elegans
Database: Alliance of Genome Resources curated wild-type expression
Description: embryonic cell
Identifier: WBbt:0005943
Parent terms: is a embryonic cell

Genes expressed here (4):
- elt-6 (Transcription factor elt-6): (Nematoda Life Stage, in situ reporter) PMID:11532911
- hlh-2 (Helix-loop-helix protein hlh-2): (Nematoda Life Stage, immunohistochemistry) PMID:9187144
- ten-1 (EGF-like domain-containing protein;Teneurin-1;Tox-GHH domain-containing protein): (Nematoda Life Stage, in situ reporter) PMID:15936327
- egl-18 (Putative transcription factor egl-18): (Nematoda Life Stage, in situ reporter) PMID:11532911
